actin cortical patch localization
Nakaseomyces glabratus CBS 138, Gene Ontology annotations

Any process in which actin cortical patches are transported to, or maintained in, a specific location. An actin cortical patch is a discrete actin-containing structure found just beneath the plasma membrane in fungal cells.

Identifier: GO:0051666
Synonyms: actin cortical patch localisation; establishment and maintenance of actin cortical patch localization
Parent terms: is a cellular localization
Aspect: biological process
Evidence codes: IEA electronic annotation

Genes annotated directly (1):
- CAGL0B02035g: acts upstream of or within, IEA
